GO term: retina layer formation
Species: Macaca mulatta
Database: Gene Ontology annotations
Description: The process in which the vertebrate retina is organized into three laminae: the outer nuclear layer (ONL), which contains photoreceptor nuclei; the inner nuclear layer (INL), which contains amacrine, bipolar and horizontal cells; and the retinal ganglion cell (RGC) layer. Between the inner and outer nuclear layers, the outer plexiform layer (OPL) contains connections between the photoreceptors and bipolar and horizontal cells. The inner plexiform layer (IPL) is positioned between the INL and the ganglion cell layer and contains the dendrites of RGCs and processes of bipolar and amacrine cells. Spanning all layers of the retina are the radially oriented Mueller glia.
Identifier: GO:0010842
Synonyms: retinal lamination; retinal layer formation
Parent terms: is a anatomical structure formation involved in morphogenesis; part of neural retina development; part of retina morphogenesis in camera-type eye
Aspect: biological process
Evidence codes: IBA biological aspect of ancestor; IEA electronic annotation

Genes annotated directly (2):
- RS1 (retinoschisin 1): involved in, IBA
- RDH13 (retinol dehydrogenase 13): involved in, IBA

Genes annotated directly: involved in, IEA (12):
SDK2, PTF1A, MEGF11, CALB1, TSPAN12, HIPK1, PTPRM, LHX1, HIPK2, TFAP2B, FOXN4, ATP8A2
